positive regulation of toll-like receptor signaling pathway
Gallus gallus, Gene Ontology annotations

Any process that activates or increases the frequency, rate, or extent of toll-like receptor signaling pathway.

Identifier: GO:0034123
Synonyms: positive regulation of TLR signaling pathway; positive regulation of toll-like receptor signalling pathway
Parent terms: is a regulation of toll-like receptor signaling pathway; is a positive regulation of pattern recognition receptor signaling pathway
Regulates: positively regulates toll-like receptor signaling pathway
Aspect: biological process
Evidence codes: IEA electronic annotation

Genes annotated directly (1):
- HSP90B1 (heat shock protein 90 beta family member 1): involved in, IEA
